regulation of insulin secretion involved in cellular response to glucose stimulus
Bos taurus, Gene Ontology annotations

Any process that modulates the frequency, rate or extent of the regulated release of insulin that contributes to the response of a cell to glucose.

Identifier: GO:0061178
Synonyms: regulation of insulin secretion in response to glucose
Parent terms: is a regulation of insulin secretion; is a regulation of cellular localization
Regulates: regulates insulin secretion involved in cellular response to glucose stimulus
Child terms with annotated genes: positive regulation of insulin secretion involved in cellular response to glucose stimulus (13); negative regulation of insulin secretion involved in cellular response to glucose stimulus (3)
Aspect: biological process
Evidence codes: IEA electronic annotation; ISS sequence or structural similarity

Genes annotated directly (1):
- NR1D1 (nuclear receptor subfamily 1 group D member 1): involved in, ISS

Genes annotated directly: involved in, IEA (7):
- ZC3H11A (zinc finger CCCH-type containing 11A)
- SLC9B2 (solute carrier family 9 member B2)
- ABCA12 (ATP binding cassette subfamily A member 12)
- ADCY5 (adenylate cyclase 5)
- BRSK2 (BR serine/threonine kinase 2)
- CDK16 (cyclin dependent kinase 16)
- NR1H4 (nuclear receptor subfamily 1 group H member 4)

Further genes annotated to more specific terms (15):
RFX6, MLXIPL, CACNG4, ABCC8, ADRA2A, BAIAP3, PIM3, EFNA5, GCG, PPP3CB, CACNA2D1, RAC1, FKBP1B, GPLD1, TRPM5
